GO term: pre-mRNA intronic binding
Species: Drosophila melanogaster
Database: Gene Ontology annotations
Description: Binding to an intronic sequence of a pre-messenger RNA (pre-mRNA).
Identifier: GO:0097157
Synonyms: pre-messenger RNA intronic binding; pre-mRNA intron binding
Parent terms: is a pre-mRNA binding
Child terms with annotated genes: pre-mRNA intronic pyrimidine-rich binding (1)
Aspect: molecular function
Evidence codes: IBA biological aspect of ancestor; IDA direct assay; IMP mutant phenotype

Genes annotated directly (3):
- CG44249 (uncharacterized protein): enables, IBA
- DIP1 (DISCO Interacting Protein 1): enables, IMP PMID:31730657
- ps (pasilla): enables, IDA (has input orb2) PMID:28525754

Further genes annotated to more specific terms (1):
snf
